# PMC10982379__F4

Organism: Homo sapiens
Source: Harmonizome dataset PFOCR Pathway Figure Associations 2024
Set type: pathway
Association: protein-pathway associations extracted from figures in published literature
Measurement: association by literature curation

Ferroptosis by PI3K/Akt signaling pathway: a promising therapeutic axis in cancer (Pathway Figure Optical Character Recognition, )

Genes (10):
STAT3, TIMP1, ABCC5, ABCD1, CCT3, SLC7A11, MGST1, CKB, ARG2, GPX4

Study: PMC10982379
Link: https://pfocr.wikipathways.org/figures/PMC10982379__F4.html
